Gene list: brain pleio
Species: Homo sapiens
Database: Enrichr library Enrichr Users Contributed Lists 2020
Set type: gene lists contributed by users
Resource: https://maayanlab.cloud/Enrichr

Genes (178):
RCN1, TACC1, PSD, PTPRF, PMFBP1, RPE, PCLO, FURIN, TRIM49B, SNAP91, ELOVL3, PLCL1, ZNF592, TSLIG3B, ENOX1, POU3F2, RNF10, XRCC3, TRIM51, MYO18A, GRM3, TRIM77, NOX4, TENM2, MTMR11,
PBX1, ARL3, HCN1, ZNF608, TCAIM, RBKS, VPS45, KANSL3, MRPL33, RBFOX1, TRIM51G, NEGR1, CHADL, TFAP2B, ITIH3, RERE, DRD2, RPTOR, SUFU, SACK1F, INCENP, BCL11B, NGEF, VRK2, KCTD18,
SOX5, BAG4, BNC1, ANP32E, PCGF6, KIF22, TRIM49, ZSCAN2, PPP1R13B, SPATS2L, MAZ, TMEM219, TRIM49D1, STARD7, TRIM64B, RGS6, POP5, RPS19BP1, ADSL, TRIM64C, MARS2, CSMD1, FGFR1, CACNA1C, PRRT2,
GRIN2A, SEZ6L2, NFKB2, GRIK3, FAM53C, ELP4, NPAS3, MARK2, FAHD2A, COX8A, LETM2, LMAN2L, SH3GL3, PDE8A, RSRC1, TNRC6B, SFXN2, CNTN4, RPEL1, OR5B12, CACNB2, L3MBTL2, ANKS1B, PAGR1, TRIM43B,
DDHD2, THBS1, SEC11A, MVP, RPS6KL1, KCNB1, CCDC150, NTM, SEZ6, DNAJC4, TRANK1, CACNA1I, TRIM64, BOLL, ANO10, GRM5, LSM1, MACROD1, CTNND1, DCC, ZCCHC7, MLEC, VEGFB, SPPL3, ZNF804A,
TRIM43, NAA40, CNNM2, UNC5D, SRPK2, AGK, BOLA1, ACTR1A, TFAP2D, RCOR2, RIMS1, SNX19, FCGR1A, RANGAP1, MAD1L1, ZFYVE21, TRIM49C, ATP13A1, EBNA1BP2, KCNQ5, ANKRD44, KCTD13, MIR9-2HG, ASPHD1, SHISA9,
OTUD7B, KDM3B, SORCS3, TCF4, SLC30A9, RTN1, TRIM8, GMIP, FADS2, AKAP13, PGAP1, OSBPL3, FCGR1BP, IMMP1L, CDIPT, NR4A2, PPP2R2B, OR10W1, DGKI, TRIM49D2, CDC25C, SLC28A1, NEK9, SATB2, FAHD2B,
FKBP2, PLEKHO1, OR5B21
